Extracellular signal-regulated kinase 1 (ERK1)
Therapeutic Target Database, clinical trial target

Gene: MAPK3
Synonyms: PRKM3; P44-MAPK; P44-ERK1; P44 Mitogen-activated protein kinase; Mitogen-activated protein kinase 3; Microtubule-associated protein-2 kinase; Microtubule-associated protein 2 kinase; MAPK 3; MAP kinase isoform p44; MAP kinase 3; Insulin-stimulated MAP2 kinase; ERT2; ERK-1
Class: Kinase
EC number: EC 2.7.11.24
Function: MAPK1/ERK2 and MAPK3/ERK1 are the 2 MAPKs which play an important role in the MAPK/ERK cascade. They participate also in a signaling cascade initiated by activated KIT and KITLG/SCF. Depending on the cellular context, the MAPK/ERK cascade mediates diverse biological functions such as cell growth, adhesion, survival and differentiation through the regulation of transcription, translation, cytoskeletal rearrangements. The MAPK/ERK cascade plays also a role in initiation and regulation of meiosis, mitosis, and postmitotic functions in differentiated cells by phosphorylating a number of transcription factors. About 160 substrates have already been discovered for ERKs. Many of these substrates are localized in the nucleus, and seem to participate in the regulation of transcription upon stimulation. However, other substrates are found in the cytosol as well as in other cellular organelles, and those are responsible for processes such as translation, mitosis and apoptosis. Moreover, the MAPK/ERK cascade is also involved in the regulation of the endosomal dynamics, including lysosome processing and endosome cycling through the perinuclear recycling compartment (PNRC); as well as in the fragmentation of the Golgi apparatus during mitosis. The substrates include transcription factors (such as ATF2, BCL6, ELK1, ERF, FOS, HSF4 or SPZ1), cytoskeletal elements (such as CANX, CTTN, GJA1, MAP2, MAPT, PXN, SORBS3 or STMN1), regulators of apoptosis (such as BAD, BTG2, CASP9, DAPK1, IER3, MCL1 or PPARG), regulators of translation (such as EIF4EBP1) and a variety of other signaling-related molecules (like ARHGEF2, FRS2 or GRB10). Protein kinases (such as RAF1, RPS6KA1/RSK1, RPS6KA3/RSK2, RPS6KA2/RSK3, RPS6KA6/RSK4, SYK, MKNK1/MNK1, MKNK2/MNK2, RPS6KA5/MSK1, RPS6KA4/MSK2, MAPKAPK3 or MAPKAPK5) and phosphatases (such as DUSP1, DUSP4, DUSP6 or DUSP16) are other substrates which enable the propagation the MAPK/ERK signal to additional cytosolic and nuclear targets, thereby extending the specificity of the cascade. Serine/threonine kinase which acts as an essential component of the MAP kinase signal transduction pathway.

Drugs by highest clinical status
Phase 2: BVD-523 (modulator)
Phase 1/2: HH2710; ASTX029
Phase 1: ASN007 (inhibitor); VAN-10-4-eluting stent (inhibitor); GDC-0994 (modulator); JSI-1187
Preclinical: COR-D
Investigative: 6-[(E)-2-(4-Fluoro-phenyl)-vinyl]-9H-purine (inhibitor)
